Gene set: cellular response to decreased oxygen levels (GO:0036294)
Species: Drosophila melanogaster
Database: FlyEnrichr library GO Biological Process 2018
Set type: genes annotated to a Gene Ontology biological process

Genes (31):
- Mrtf (Myocardin-related transcription factor)
- Vha68-1 (Vacuolar H[+] ATPase 68kD subunit 1)
- trpl (transient receptor potential-like)
- tgo (tango)
- Tim9b (Translocase of inner membrane 9b)
- sima (similar)
- Ptp61F (Protein tyrosine phosphatase 61F)
- Tom40 (Translocase of outer membrane 40)
- trp (transient receptor potential)
- IKKbeta (I-kappaB kinase beta)
- CG11779 (uncharacterized protein)
- Upf1 (Upf1 RNA helicase)
- Letm1 (Leucine zipper and EF-hand containing transmembrane protein 1)
- Pmm2 (Phosphomannomutase type 2)
- eIF1 (eukaryotic translation initiation factor 1)
- Srlp (Spliceosome-ribosome linker protein)
- gig (gigas)
- Tsc1 (Tsc1)
- msi (musashi)
- SH3PX1 (SH3 and PX domain containing 1)
- Eip93F (Ecdysone-induced protein 93F)
- eIF2Bbeta (eukaryotic translation initiation factor 2B subunit beta)
- ago (archipelago)
- MESR4 (Misexpression suppressor of ras 4)
- Hph (HIF prolyl hydroxylase)
- eIF2Bgamma (eukaryotic translation initiation factor 2B subunit gamma)
- Grp170 (Grp170 co-chaperone)
- CHES-1-like (Checkpoint suppressor 1-like)
- Hr4 (Hormone receptor 4)
- Phb1 (Prohibitin 1)
- Ulp1 (Ulp1)
